simvastatin
Homo sapiens, DSigDB

Evidence: ChEMBL activity

Targets (6):
- HMGCR (3-hydroxy-3-methylglutaryl-CoA reductase)
- CYP3A4 (cytochrome P450 family 3 subfamily A member 4)
- CYP2C9 (cytochrome P450 family 2 subfamily C member 9)
- CYP1A2 (cytochrome P450 family 1 subfamily A member 2)
- CYP2C19 (cytochrome P450 family 2 subfamily C member 19)
- CYP2D6 (cytochrome P450 family 2 subfamily D member 6 (gene/pseudogene))
